# atrioventricular valve morphogenesis

Organism: Homo sapiens
Source: Gene Ontology annotations
Aspect: biological process
Evidence codes: IEA electronic annotation; ISS sequence or structural similarity

The process in which the structure of the atrioventricular valve is generated and organized.

Genes annotated directly (2):
- BMP2 (bone morphogenetic protein 2): involved in, ISS
- MDM4 (MDM4 regulator of p53): acts upstream of or within, ISS

Genes annotated directly: involved in, ISS; IEA (7):
- SLIT3 (slit guidance ligand 3)
- NOTCH1 (notch receptor 1)
- TGFBR2 (transforming growth factor beta receptor 2)
- HEYL (hes related family bHLH transcription factor with YRPW motif like)
- TGFB2 (transforming growth factor beta 2)
- ACVR1 (activin A receptor type 1)
- ZFPM1 (zinc finger protein, FOG family member 1)

Shown not to apply (1):
- BMPR2 (bone morphogenetic protein receptor type 2)

Further genes annotated to more specific terms (14):
- ADAMTS19 (ADAM metallopeptidase with thrombospondin type 1 motif 19)
- AXIN2 (axin 2)
- BMPR1A (bone morphogenetic protein receptor type 1A)
- BMPR2 (bone morphogenetic protein receptor type 2)
- DCHS1 (dachsous cadherin-related 1)
- EFNA1 (ephrin A1)
- GATA4 (GATA binding protein 4)
- HEY1 (hes related family bHLH transcription factor with YRPW motif 1)
- HEY2 (hes related family bHLH transcription factor with YRPW motif 2)
- OLFM1 (olfactomedin 1)
- SMAD4 (SMAD family member 4)
- SMAD6 (SMAD family member 6)
- SOX4 (SRY-box transcription factor 4)
- TWIST1 (twist family bHLH transcription factor 1)

Identifier: GO:0003181
Synonyms: AV valve morphogenesis
Parent terms: is a heart valve morphogenesis; part of atrioventricular valve development
Child terms with annotated genes: mitral valve morphogenesis (12); tricuspid valve morphogenesis (6); atrioventricular valve formation (7)
